CHID1 (Homo sapiens): relations recorded in curated interaction databases

CHID1 interacts with A4GNT (BioGRID) [PMID 33961781]; ADIPOQ (BioGRID) [PMID 33961781]; ALPP (BioGRID) [PMID 33961781]; APP (BioGRID) [PMID 21832049]; ARPP19 (BioGRID) [PMID 35831314]; ASIC4 (BioGRID) [PMID 33961781]; B3GNT3 (BioGRID) [PMID 33961781]; C1QTNF7 (BioGRID) [PMID 33961781]; C1orf54 (BioGRID) [PMID 33961781]; CALR3 (BioGRID) [PMID 34079125]; CALU (BioGRID) [PMID 34079125]; CCL3 (BioGRID) [PMID 33961781]; CLEC12B (BioGRID) [PMID 33961781]; CLEC2B (BioGRID) [PMID 33961781]; CRISP2 (BioGRID) [PMID 33961781]; CS (BioGRID) [PMID 31536960]; CTSS (BioGRID) [PMID 34709727]; CUL3 (BioGRID) [PMID 35563538]; DPEP2 (BioGRID) [PMID 33961781]; DPF2 (BioGRID) [PMID 28533407]; DPP4 (BioGRID) [PMID 34709727]; ECI1 (BioGRID) [PMID 31536960]; EFNA2 (BioGRID) [PMID 33961781]; EPHA10 (IntAct/BioGRID) [PMID 35384245]; FIBIN (BioGRID) [PMID 33961781].
CHID1 interacts with FSTL4 (BioGRID) [PMID 33961781]; GAA (BioGRID) [PMID 26344197]; GGH (BioGRID) [PMID 33961781]; GPIHBP1 (BioGRID) [PMID 33961781]; HNRNPH1 (BioGRID) [PMID 26760575]; HPN (BioGRID) [PMID 33961781]; HSPA5 (BioGRID) [PMID 33957083, 33961781]; IDS (BioGRID) [PMID 33961781]; KLK15 (BioGRID) [PMID 33961781]; KLK2 (BioGRID) [PMID 33961781]; LRRC59 (BioGRID) [PMID 34079125]; LY86 (BioGRID) [PMID 33961781]; LYZL1 (BioGRID) [PMID 33961781]; MAN2B1 (BioGRID) [PMID 26344197]; MFAP4 (BioGRID) [PMID 33961781]; NCR3 (BioGRID) [PMID 33961781]; P2RX2 (BioGRID) [PMID 33961781]; PAFAH1B1 (BioGRID) [PMID 26344197]; PCDHB3 (BioGRID) [PMID 33961781]; PDGFRA (BioGRID) [PMID 33961781]; PDIA4 (BioGRID) [PMID 34079125]; PI15 (BioGRID) [PMID 33961781]; PLD4 (BioGRID) [PMID 35007762]; PRG2 (BioGRID) [PMID 33961781]; PSCA (BioGRID) [PMID 33961781].
CHID1 interacts with PTPN23 (BioGRID) [PMID 35831314]; SCGB2A2 (BioGRID) [PMID 33961781]; SEC61B (BioGRID) [PMID 34079125]; ST14 (BioGRID) [PMID 33961781]; ST8SIA5 (BioGRID) [PMID 33961781]; STAB1 (HPRD) [PMID 16357325]; SYNE3 (BioGRID) [PMID 34079125]; TCTN1 (IntAct/BioGRID) [PMID 26638075]; TGOLN2 (BioGRID) [PMID 35696571]; TMEM106A (BioGRID) [PMID 33961781]; TMEM106B (BioGRID) [PMID 33545068]; TMEM25 (BioGRID) [PMID 26186194, 33961781]; TMEM87A (BioGRID) [PMID 33961781]; TRIM67 (BioGRID) [PMID 36215168]; UGT1A10 (BioGRID) [PMID 33961781]; VAPA (BioGRID) [PMID 34079125]; ZRANB1 (BioGRID) [PMID 35944360].